# positive regulation of mating projection assembly

Organism: Nakaseomyces glabratus CBS 138
Source: Gene Ontology annotations
Aspect: biological process
Evidence codes: IEA electronic annotation

Any process that activates or increases the frequency, rate or extent of mating projection assembly.

Genes annotated directly: acts upstream of or within, IEA (4):
CAGL0F05269g, CAGL0M05357g, CAGL0M11968g, RAS1

Identifier: GO:1902917
Synonyms: up regulation of mating projection assembly; up-regulation of mating projection assembly; upregulation of mating projection assembly
Parent terms: is a regulation of mating projection assembly; is a positive regulation of developmental process; is a positive regulation of plasma membrane bounded cell projection assembly; part of positive regulation of conjugation with cellular fusion
Regulates: positively regulates mating projection formation
